Factor: hkb (huckebein)
Species: Drosophila melanogaster
Database: ChIP-Atlas target genes
Method: ChIP-seq peaks within 1 kb of the transcription start site, averaged over public experiments; at most 1,000 genes are listed

Genes ranked by mean peak score (1000):
ORY, ITP, CG43711, Muc26B, ptc, Vha68-2, Pgant5, CG5828, CG10347, ATP7, Smyd4-3, Tmem18, DUBAI, Rint1, RhoGEF4, CG11686, Ace, H15, His4:CG33909, His4:CG33905, His4:CG33903, His4:CG33901, His4:CG33889, His4:CG33887, His4:CG33885,
His4:CG33883, His4:CG31611, His3:CG33866, His3:CG33863, His3:CG33860, His3:CG33857, His3:CG33854, His3:CG33851, His3:CG33848, His3:CG33845, His3:CG33842, His3:CG33839, His3:CG33836, His3:CG33833, His3:CG33830, His3:CG33827, His3:CG33824, His3:CG33821, His3:CG33818, His3:CG33815, His3:CG33812, His3:CG33809, His3:CG33806, His3:CG33803, His3:CG31613,
His2B:CG33904, His2B:CG33898, His2B:CG33896, His2B:CG33894, His2B:CG33892, His2B:CG33890, His2B:CG33868, Ssl1, Chro, Tpi, Smg5, Ance, ec, Pop2, CG6928, RpL23A, CG9344, CG15650, mbc, Nup98-96, CG4293, Appl, CG9164, Polr2H, CG11247,
klar, wech, Galphai, Rtnl1, Tango5, Myo31DF, CG6094, Vha55, Snx3, CG6959, px, CG11362, trh, Fmr1, sgll, CG2993, RanGAP, Hs2st, icln, RhoGAP54D, CG2991, CG1607, Ugt316A1, Sfxn2, RpL30,
fne, Vsx2, Lk6, His2B:CG33910, His2B:CG33908, His2B:CG33906, His2B:CG33902, His2B:CG33900, His2B:CG33888, His2B:CG33886, His2B:CG33884, His2B:CG33880, His2B:CG33878, His2B:CG33870, His2B:CG17949, Grip91, ro, T48, BTBD9, Atg8a, CG9018, ACXD, cnn, Golgin97, LPCAT,
l(2)gd1, Sox14, Reps, dome, Ubqn, Taf7, EMC1, raskol, mub, Prosbeta5R2, p47, msk, Arp3, cold, Ipk2, hay, Tis11, CG42536, CG42535, CG34001, Sgs1, Fbl6, Rad60, EloA, zpg,
Rexo5, CG30059, Fbxl4, Dus2, Atx2, His2A:CG33865, His2A:CG33862, His2A:CG33850, His2A:CG33847, His2A:CG33844, His2A:CG33841, His2A:CG33838, His2A:CG33835, His2A:CG33832, mid, Drp1, RYBP, CG13901, CG13887, CG5886, CG14545, CG10555, oaf, Slh, kibra,
CG42249, sdk, SsRbeta, RhoU, Raf, Pgm1, Naxe, N, CG5757, CG5098, CG4497, dup, SRPK, jigr1, His2A:CG33829, His2A:CG33826, His2A:CG33823, His2A:CG33820, His2A:CG33817, His2A:CG33814, His2A:CG33808, His2A:CG31618, His1:CG33813, His1:CG31617, Spec2,
RpL13A, Dph4, stwl, bi, CG3919, dpa, didum, alt, Rcc1, CG7655, Tm1, l(2)34Fd, Rab14, l(3)73Ah, grn, garz, CG8841, CG32163, VhaPPA1-1, nac, CG18766, tant, coro, conv, Tat,
Sps1, Shc, Jon65Ai, RpS28a, Mgat2, Axn, cos, Trc8, Dhx15, CG9331, glo, COX5A, CG17746, CG10866, slmb, Sar1, CG5793, Dpit47, CG5916, Mic26-27, Adf1, Tlk, Tdg, Rala, Pur-alpha,
wkd, Ranbp21, Ire1, Elys, Mrm2, Socs36E, CG17681, ebi, AP-2alpha, svp, Strip, Gtpx, csw, His1:CG33864, His1:CG33849, His1:CG33846, His1:CG33843, His1:CG33840, His1:CG33837, His1:CG33801, CG3788, Ehbp1, tral, sti, SkpA,
Hmt4-20, Phs, oc, ThrRS, Patsas, Ssdp, RhoGAP93B, CG7985, Plc21C, Kap3, Dd, CG34348, CG1486, Muc96D, Vsp37A, CG13365, Nuak, stx, ras, dpr16, Surf6, RhoGAP92B, Gale, CG4612, Dpm3,
Brca2, AGO2, yem, Ctl2, Dlg5, CG4970, Atox1, hth, Git, Elp2, Rubicon, ERR, CG13192, Atg18a, rod, pygo, Fancm, E2f1, smo, Kpc1, CG6040, CG42542, CG17078, CG14721, Tfb5,
SelT, CrebB, CG31917, CG14903, TRAM, MFS3, RpS25, Mbs, Diap1, CG4820, SCAP, RpS20, RpL17, CG17271, eIF3g1, alph, RasGAP1, Gug, CG6983, CG31041, unc-4, gudu, RpS21, Rga, His2B:CG33882,
His2B:CG33876, His2B:CG33874, His2B:CG33872, CG5149, CG3408, CG3104, Atu, mRpL27, CG33116, CG15435, r2d2, jvl, eff, cyst, Herp, HBS1, CG12025, tapas, sn, par-6, fs(1)N, drpr, ben, Vsx1, Tango6,
Snp, Nak, DAAM, CG8188, CG6420, CG42340, CG3918, CG33144, CG14244, CG13501, smid, p24-2, ball, Unc-115b, SMSr, Rh5, His2Av, PolQ, CG32939, CG18542, pds5, inc, Mppe, CG14795, CG12024,
CG10383, CG10338, RpL34b, Naus, CG8132, smg, Wdr24, Srp54k, IntS11, Gen, Cyt-c-p, CG5087, klhl10, Sfp26Ad, Nf-YB, Gpdh1, CycT, CG10462, lectin-22C, Su(dx), RhoBTB, Ide, His4:CG33899, His4:CG33897, His4:CG33895,
His4:CG33893, His4:CG33891, Dis3, Rrp5, Sesn, RpL24-like, CG5276, CG46429, CG10011, larp, Ubc6, TER94, CG8892, CG5214, CG34126, CG17734, ttv, Zip89B, Girdin, CG42747, MnM, Mnn1, Eip75B, S6KL, RpL41,
NaCP60E, Galk, CG6961, CG5068, Tango1, PCNA2, Ibf2, Ibf1, Grip71, Faf2, CNBP, CG9849, CG31635, CG16736, CG10366, Rab3GAP1, CG14352, fal, caup, c12.2, c12.1, THADA, RpL7, Ripalpha, Oatp33Ea,
LeuRS-m, Hers, Dhc64C, CtsB, CG8578, amrt, ArgRS, PGAP3, Hsepi, ckn, cib, aPKC, Nsun5, CG42359, axed, pzg, how, Dys, CG8204, CG12974, CG12713, chb, abd-A, RpS26, Mtl,
Lrch, GCS2beta, Dronc, CLIP-190, CG6685, CG5611, CG5131, trx, eIF4E1, Usp32, Rab8, spag, cic, bocks, DnaJ-60, CG9922, CG8312, CG42568, CG32301, mRpL53, Cdc6, CG33155, AGO1, wdb, pins,
lig, Drat, Cyt-b5, CG18278, CG17977, Act42A, eIF3f1, btd, Traf6, Polr2A, GIIIspla2, Frl, Cpsf6, CG3009, CG14657, CG13484, CG11699, tank, ninaG, hpo, dco, Npc2d, His2A:CG33859, His2A:CG33856, His2A:CG33853,
Helz, Sptz, CG15120, CG12194, Slbp, Rpn2, CG11050, tna, mib1, cue, Psa, Mtch, Mkp, CG34140, BORCS6, spict, Gbeta76C, CG9630, CG8765, CG5776, tsh, mys, mi, fs(1)h, eyg,
eas, RpS14a, RpL37-1, RabX1, Jupiter, CG14710, CG1271, Dhdds, Aldh-III, mAcon1, bol, Spt7, Idh3a, Dhpr, CoRest, CG43346, CG43345, CG15814, CG44249, Su(z)12, Ptpa, Pfdn6, CG9662, CG31223, Adss,
zf30C, Rnb, Drice, mbt, gry, Tpr2, ND-ASHI, Fum1, CG32276, CG17816, ArgRS-m, Ythdc1, Naa80, MED6, CG9003, CG34228, CG12010, CG11403, pr, pico, neb, eca, RpLP0, Nup205, Mob2,
CG7130, CG31729, fl(2)d, Srrm1, MAN1, His4:CG33881, His4:CG33879, His4:CG33877, Chi, CG6791, CG13339, eIF2Bepsilon, Ocrl, tup, tun, ss, m-cup, Tpst, TBPH, Prosap, NK7.1, Gdap2, Epg5, E(spl)mgamma-HLH, Det,
CG8249, CG7920, Smug, CG46311, CG3847, CG33502, CG32857, CG32500, tmod, l(2)k10201, betaTub56D, Non1, CstF64, COX7AL2, CG31224, pes, lilli, fy, emb, Tbc1d15-17, Pbp49, Pabp2, NTPase, Hcs, HDAC3,
CG45100, CG42516, CG11617, Bsg, kermit, RpL36, Mybbp1A, Lpin, Eglp4, CG6962, CG31368, temp, Mms19, Kat60, CG3071, woc, pxb, esc, aux, Pis, Mps1, Mpcp2, GlcAT-I, CycA, Cpsf160,
Cdc23, Hap40, CG7523, eIF2A, CG6154, CG5151, CG43246, CG31683, CG31516, CG18858, Asx, Ald1, scramb2, Sk2, knk, Pp1-87B, NANS, CG6966, CG18011, CG11334, CG11333, retm, frj, croc, Vha16-5,
Rpn9, Hmgcr, CG5273, CG12299, tou, pyd, mor, lute, cbt, Trpm, RpS5a, RpS13, Hel89B, HGTX, PolA1, Cul5, Crtc, Con, Chchd2, CSN8, CG9743, CG3358, CG31122, CG14232, CG14230,
Bicra, CG10864, Alr, wuho, mad2, Top3beta, Taf1, RpL3, CG9356, Bulli, CG8135, CG6693, CG10147, BBIP1, unk, unc-5, mRpL11, HtrA2, CG10600, fra, His4:CG33869, Mtmr6, CG2321, CG2006, CG12054,
ATPsynC, wapl, scrib, Orai, fidipidine, deltaCOP, csul, RIOK2, GlnRS, Tak1, Svil, RhoGEF3, Rbf, NHP2, Doa, CG33203, CG31441, CG17721, aus, Arfip, ush, mxc, mus81, Sik3, Rassf,
Larp7, CenB1A, CG3704, CG1965, CG1105, E(var)3-9, PolA2, CG6621, CG31064, CG11975, CG10898, BEAF-32, mus301, disp, dikar, Hacl, Fkbp12, ECSIT, Dr, Setx, Zmynd8, AANATL4, Swip-1, Karybeta3, EMC5,
CG43693, vig, sowah, nocte, mtTFB1, fzr, chk, betaCOP, adp, MED25, Hs6st, FBXO11, CkIIbeta, Ccdc56, CG5742, CG45092, CG3420, CG32264, CG2889, CG2017, CG11658, Abl, pkaap, p23, PolrMT,
crp, brat, Wdr62, RpL11, CG14339, vg, nod, Polr1D, crol, bigmax, anchor, Vps60, Tsp86D, SelR, Hmu, Cerk, CG34277, CG31542, l(3)04053, eIF4G2, eIF3c, dve, Uch-L5, PNPase, MED7,
Jarid2, Gprk2, Cap-H2, CG7369, CG33111, CCHa1-R, vvl, tow, snf, nanos, kek1, grsm, Xrcc2, Usp10, Spc25, Snx16, Ppcs, Pgant7, Myd88, Df31, Ddr, Cdk7, Cbl, CG6073, CG5953,
CG4984, CG4975, CG42788, CG12096, CG11779, Bap60, vas, unc-119, solo, pen-2, TfIIS, Ote, Mat1, CG33170, CG33169, CG14671, CG12746, wmd, levy, lace, jing, Mhcl, Lnk, CASK, Akt,
phtf, eIF3e, Rab2, Nup50, Not1, Mob4, Hr39, His4:CG33875, His4:CG33873, His4:CG33871, CG7518, CG44194, CG31687, Nt5c, CG17327, Asap, SmD3, Oda, Nph, Nlp, Muc68Ca, Mapmodulin, CG6785, CG6770, CG6511,
CG32767, CG32022, CG15877, scra, sau, mip130, Brr2, kuk, kdn, emc, crc, cnc, cert, Vps36, Ubi-p63E, SteXh:CG42398, SP1173, Rbcn-3B, Rab5, Pvr, Mondo, MBD-like, Liprin-beta, Keap1, Edem1,
Cul1, CG8679, CG7394, CG15387, CG1360, CG12159, CG11360, CG10516, CG10098, Axud1, Alh, AP-1mu, prd1, plx, ph-p, mRpL34, gro, gb, fzy, cni, bbc, Spt, Rab23, Prosalpha6, Npc1a
